# abnormal collagen level

Organism: Mus musculus
Source: Mouse Genome Informatics, Mammalian Phenotype annotations of single-gene genotypes

abnormal level of the main structural protein of the various connective tissues in animals

Genes whose perturbation gives this phenotype (1):
- Sec23a (SEC23 homolog A, COPII coat complex component): Sec23a<Gt(RRE297)Byg>/Sec23a<Gt(RRE297)Byg> PMID:26494538

Further genes annotated to more specific terms (14):
Adamts17 Adamts7 Apmap BC004004 Bgn Col1a1 Col4a1 Ddr2 Hsd11b1 Pepd Ppib Prxl2a Tcf23 Tnni2

Identifier: MP:0020252
Parent terms: is a abnormal protein level
Child terms with annotated genes: increased collagen level (3); decreased collagen level (11)
